ZNF785 (zinc finger protein 785)
Homo sapiens, TFLink, small- and large-scale evidence

Targets (60):
APBB3 APOM BAG6 BAP18 BCL7A BCL7C BRWD1 C19orf73 CABIN1 CASC3 CATSPERD CBX4 COMTD1 DCUN1D2 DRG2 EBF4 ESYT2 FCHSD2 GBA1 GOLGA7 GPR158 JAK2 KLHDC9 KMT5B KXD1
LMF1 LONP1 LRP3 MAST1 NAA60 NUSAP1 OSTM1 PGAM5 PIEZO1 PPFIA3 RIMKLB RING1 RNF220 RPS19 SEC31A SLC35A4 SLC9D1 SMG7 SNX8 SOX8 STAT6 TCF4 TDRD7 TMEM121B TMEM248
TSHZ2 TXLNA VPS9D1 XKR8 ZNF10 ZNF276 ZNF540 ZNF555 ZNF571 ZNF790
